# Trappc13

Organism: Mus musculus
Source: miEAA, miRTarBase mature

microRNAs (12):
mmu-miR-7a-5p, mmu-miR-590-3p, mmu-miR-1941-3p, mmu-miR-7b-5p, mmu-miR-3103-3p, mmu-miR-1933-3p, mmu-miR-340-3p, mmu-miR-5135, mmu-miR-1956, mmu-miR-218-5p, mmu-miR-665-3p, mmu-miR-1927
